# ZNF80 (zinc finger protein 80)

Organism: Homo sapiens
Source: ChEA3, GTEx co-expression library
Content: the 300 genes whose expression follows the factor's most closely across GTEx samples

Co-expressed genes (299):
ITK, TIGIT, CD96, ZAP70, PYHIN1, KLRC4, KLRK1, SH2D1A, FASLG, CD247, GZMK, ICOS, CD6, AKNA, TXK, ZNF831, TRAT1, SAMD3, ITGAL, CD5, SH2D2A, FCRL6, CCR4, CD3E, KLRB1,
LCK, GPR171, TBX21, CD8A, KLRG1, SLA2, KCNA3, CARD11, KLRD1, NLRC3, CD40LG, CD2, RASAL3, UBASH3A, CD7, CXCR4, PATL2, ARHGEF1, SLFN12L, CD28, CD3D, LY9, PCED1B-AS1, CD3G, THEMIS,
IL12RB1, GZMM, IKZF1, CD160, KLRF1, DENND1C, IL10RA, CD69, TAGAP, HSH2D, CTLA4, ANXA2R, RUNX3, EOMES, PRF1, RNF166, SYTL3, INPP5D, SCML4, XCL2, GZMB, CD244, TMC8, CCR5, LINC00402,
ARHGAP45, CTSW, GZMH, TRAF3IP3, SIRPG, CNOT6L, IL2RB, KLRC1, LCP2, NKG7, ARHGAP4, CYTIP, TCF7, HLA-B, CD8B, GFI1, PLCB2, LINC02325, WIPF1, TBC1D10C, GZMA, SIPA1, FMNL1, ARL4C, PTPRCAP,
XCL1, ZBP1, GPR174, TSPAN32, DOK2, GVINP1, STK10, KIR3DX1, NCR3, HCST, LAX1, TNFRSF1B, ABI3, CD37, LINC02481, IL2RG, HLA-A, PIK3R5, BTN3A1, RRN3P2, PARVG, GRAP2, ACAP1, LINC00861, PTPRC,
NCR1, SIGLEC17P, ARAP1-AS2, NFKBID, DENND2D, PTPN7, C11orf21, HAVCR2, KLRC3, GTPBP1, AOAH, KIR3DL2, ITGB2-AS1, RHOH, SHISAL2A, BCORP1, PARP8, HLA-F, TMC6, KIR2DL3, APOBEC3D, CORO7, TTC24, ISG20, NMUR1,
RUBCNL, ZNF394, PDCD1, SP140, IL24, CERKL, FYB1, STK17B, CARD19, SP140L, RASGRP2, ANKRD44, LINC00892, STK4, OSM, DOCK2, CRTC2, CACNA1C-AS2, CD300E, TGFB1, H1-3, RELT, SH2D1B, IFNG, KIR2DL1,
LINC02561, NLRC5, KLHL6, BTN3A2, PTPN22, FCMR, ARHGAP25, ITGB7, LINC00299, ADGRG5, FLT3LG, PLCXD2, LIMD2, TMIGD2, BTN3A3, PRKCH, GNLY, DEF6, CYBB, MXD1, MYO1G, PTGDR, PLAUR, KIR3DL1, MAP4K2,
SLAMF6, IL7R, PLEK, FCGR3A, CD300A, SMCHD1, GPR18, FXYD5, PRSS57, HBB, HBA2, LIM2, TNFSF8, ARAP1, S1PR5, C5AR1, LTB, THEMIS2, CD101, ARHGAP9, PHF12, HCAR3, H2BC18, PSTPIP1, MICB,
MAP4K1, CCDC88C, CXCR5, SKAP1, CDC42SE1, SASH3, DUSP2, LINC02384, DOCK8, GPR65, TTC13, RAB44, MYBL1, ADA2, ADAM8, UCP2, ADCY7, CD84, GNGT2, MFNG, FGD3, SLC2A3, TYK2, ATG16L2, GMIP,
IL27RA, LAG3, RHOF, LINC02273, CASP8, SPNS3, LINC00649, RHBDF2, TCIRG1, H1-4, P2RY8, FCAR, LINC01882, FERMT3, KIR2DL4, HBD, HCAR2, CD200R1, SIGIRR, NIBAN3, UNC13D, CARINH, LAT, CD4, RAC2,
VAV1, SNX20, USF1, FCN1, GBP5, MPEG1, CTSS, CMTM7, LSP1, PTPRJ, DHX34, GIMAP2, STK17A, LAPTM5, CEACAM8, PCED1B, TNFRSF9, KIR2DS4, NINJ1, CD300LB, CD52, HLA-DOB, ABCA7, RASSF1
